Organism: Homo sapiens
Source: miEAA, miRPathDB GO Cellular component mature

microRNAs (2):
hsa-miR-3663-3p, hsa-miR-206

microRNA set: SNARE complex
